abnormal pathway-restricted SMAD protein phosphorylation
Xenopus laevis, Xenbase phenotype annotations

Abnormal pathway-restricted SMAD protein phosphorylation.

Identifier: XPO:0131723

Genes whose perturbation gives this phenotype (8):
- szl.L (sizzled L homeolog): morpholino injection PMID:22863744
- fn1.S (fibronectin 1 S homeolog): morpholino injection PMID:22863744
- bmpr1a.L (bone morphogenetic protein receptor type 1A L homeolog): morpholino injection PMID:26780949
- szl.S (sizzled S homeolog): morpholino injection PMID:22863744
- bmpr1a.S (bone morphogenetic protein receptor type 1A S homeolog): morpholino injection PMID:26780949
- bmp2.L (bone morphogenetic protein 2 L homeolog): morpholino injection PMID:22863744
- fn1.L (fibronectin 1 L homeolog): morpholino injection PMID:22863744
- bmp2.S (bone morphogenetic protein 2 S homeolog): morpholino injection PMID:22863744
